Gene list: Meningomyelocele
Species: Homo sapiens
Database: Enrichr library DisGeNET
Set type: genes associated with a disease
Resource: https://www.disgenet.org

Genes (22):
SOD1, MTHFR, FUZ, MEOX2, ALDH1A2, SLC2A14, HES7, DACT1, SOD2, HLA-A, FGF2, BMPER, GRIP1, LOC102724560, FRAS1, HOXB7, PDGFRA, SLC2A3, PORCN, CBS, FREM2, VANGL2
